MP_DETACHED_ACROSOME
Mus musculus, MSigDB 2026.2.Mm, Mammalian Phenotype Ontology

detachment or loss of adhesion of the acrosome cap from the sperm head nucleus

Exact source: MP:0009231

Members (45):
Actl7a, Actl9, Actrt3, Agbl5, Aurkc, Bmi1, Ccdc157, Ccdc178, Ccdc181, Ccdc28a, Ccdc42, Ccer1, Cep131, Cep78, Cfap65, Csnk2a2, Cylc1, Dcaf17, Dpy19l2, Fhl5, Fshr, Ggnbp2, Gopc, H1f7, Hipk4,
Katnal2, Kmt2e, Lrguk, Lrrc46, Mfsd6l, Ncoa2, Pdcl2, Pfn3, Prm2, Rfx2, Rimbp3, Rxrb, Septin12, Smap2, Spag17, Spag4, Spata3, Tex46, Tnp2, Tssk3
